Organism: Gallus gallus
Source: Gene Ontology annotations
Aspect: biological process
Evidence codes: IBA biological aspect of ancestor

Genes annotated directly (1):
- FN1 (fibronectin 1): involved in, IBA

Further genes annotated to more specific terms (17):
- ACTN2 (actinin alpha 2)
- BCR (BCR activator of RhoGEF and GTPase)
- CDH11 (cadherin 11)
- COL17A1 (collagen type XVII alpha 1 chain)
- CORO2B (coronin 2B)
- CTTN (cortactin)
- FERMT2 (fermitin family member 2)
- LAMC1 (laminin subunit gamma 1)
- LOC107050955 (plectin-like)
- PEAK1 (pseudopodium enriched atypical kinase 1)
- PIP5K1A (phosphatidylinositol-4-phosphate 5-kinase type 1 alpha)
- PTPRK (protein tyrosine phosphatase, receptor type K)
- RCC2 (regulator of chromosome condensation 2)
- SRC (SRC proto-oncogene, non-receptor tyrosine kinase)
- THSD1 (thrombospondin type 1 domain containing 1)
- THY1 (Thy-1 cell surface antigen)
- WHAMM (WAS protein homolog associated with actin, golgi membranes and microtubules)

GO term: cell-substrate junction assembly
The aggregation, arrangement and bonding together of a set of components to form a junction between a cell and its substrate.
Identifier: GO:0007044
Parent terms: is a cell junction assembly; is a cell-substrate junction organization
Child terms with annotated genes: hemidesmosome assembly (3); focal adhesion assembly (15)
